Pilocarpine hydrochloride
Homo sapiens, DSigDB

Evidence: approved drug, ChEMBL activity

Targets (1):
- KDM4E (lysine demethylase 4E): Potency 25118.9 nM
